Organism: Homo sapiens
Source: Harmonizome dataset GO Biological Process Annotations
Set type: biological process
Association: gene-biological process associations from curated gene annotations
Measurement: association by literature curation

Genes (7):
COA3, BCS1L, TIMM21, COX19, COA1, COX14, CHCHD5

Gene set: mitochondrial respiratory chain complex iv assembly
The aggregation, arrangement and bonding together of a set of components to form respiratory chain complex IV (also known as cytochrome c oxidase) in the mitochondrial inner membrane. (Gene Ontology, GO_0033617)
Link: http://amigo.geneontology.org/amigo/term/GO:0033617
